Organism: Saccharomyces cerevisiae S288C
Source: Alliance of Genome Resources disease annotations
Evidence codes: IEA electronic annotation

Associated genes (1):
- LAS17 (actin-binding protein LAS17): implicated via orthology, IEA based on WAS (Hsa)

Disease: X-linked severe congenital neutropenia
A severe congenital neutropenia that has material basis in hemizygous activating mutation in WAS on chromosome Xp11.23.
Identifier: DOID:0112128
Synonyms: SCNX; XLN
Parent terms: is a severe congenital neutropenia; is a X-linked recessive disease
